Transcription factor: ZFHX4 (zinc finger homeobox 4)
Species: Homo sapiens
Database: DoRothEA, low-confidence levels D and E
Confidence scale: A (highest, curated) to E (lowest, predicted from motifs or co-expression)

Confidence E, positive mode of regulation (385):
ABCA8, ABCA9, ABCC9, ACOX2, ADAM33, ADAMTSL1, ADAMTSL3, ADCYAP1R1, ADD1, ADD3, ADGRA2, AFF3, AHNAK2, AKAP12, AKAP6, AKT3, ALDH1L2, ALPK3, AMOT, ANGPT1, ANGPTL2, ANK2, ANKFY1, ANKRD44, ANKS1A,
ANKS1B, ANTXR2, AOC3, AR, ARHGAP20, ARHGAP28, ARHGEF17, ARHGEF25, ARHGEF6, ATL1, BACE1, BAG2, BCHE, BHMT2, BICC1, BMPER, BMPR1B, BNC2, BOC, C1QTNF2, C1S, C2, CACNA1C, CACNA2D1, CADPS,
CALD1, CAV1, CAVIN1, CC2D2A, CCDC170, CCDC39, CCDC8, CCDC80, CCDC89, CCN5, CD99L2, CDC42BPA, CDH11, CDK15, CDON, CEP126, CHRDL1, CILP, CLMP, CMKLR2, CMTM3, CNKSR2, CNN1, CNPY4, CNTLN,
COL11A1, COL14A1, COL1A2, COL21A1, COL24A1, COL3A1, COL4A5, COL5A1, COL5A2, COL6A1, COL6A3, COL8A1, CORO2B, CPEB1, CPED1, CPQ, CPXM2, CREBL2, CSRNP3, CSRP1, CTF1, CTIF, CYP2U1, CYRIA, DCBLD2,
DCHS2, DCLK1, DCN, DDR2, DENND2B, DGKB, DHFR2, DMD, DMGDH, DNAAF9, DNAJC13, DNM1, DOCK7, DPT, DPYSL3, DSEL, DYNC1I1, DYNC2H1, DZIP1, EBF1, EBF2, EBF3, ECM2, EFNA5, ELN,
EML1, ENOX1, EPB41L2, EPHA7, EVC, EVC2, EXTL2, F10, F11R, FAM114A1, FAM180A, FAT4, FAXC, FBLN1, FBLN2, FBLN5, FBN1, FBXL7, FEZ1, FGF14, FGF2, FGFR1, FHL1, FIBIN, FILIP1,
FKBP7, FKBP9, FLRT2, FNDC1, FRMD6, FSTL1, FXYD6, FZD7, GALNT8, GAS1, GDF10, GDF6, GFRA1, GHR, GLI2, GLI3, GLT8D2, GNAO1, GNAZ, GPC3, GPC6, GPR161, GPX8, GRIA3, HACD1,
HAND2, HEPH, HLTF, HMCN1, HOXC4, HSPB6, HTR2A, HTR2B, HTRA1, IFIT3, IGF2, IGFBP5, IGSF11, IL17RD, IRAG1, ISLR, ITGA8, ITGBL1, ITIH5, JAZF1, KANK2, KAT6B, KATNAL1, KCNA1, KCTD8,
KIAA1614, KIRREL1, KLHL13, KLHL4, LAMA4, LATS2, LIMS2, LMO3, LMOD1, LPAR1, LRCH2, LRFN5, LRP1, LRRN4CL, MAB21L1, MAGI2, MAN1C1, MAN2B2, MAP1A, MAP3K12, MAP6, MARK1, MARVELD1, MBNL3, MEIS2,
MEOX2, MFAP4, MFAP5, MGARP, MITF, MN1, MPDZ, MSRB3, MXRA7, MXRA8, MYH10, MYL9, MYLK, NALCN, NAV3, NCALD, NCS1, NDN, NFIA, NFIX, NIBAN1, NKX3-2, NLGN1, NOS1, NOVA1,
NPR2, NR2F2, NRK, NT5E, NXPE3, OGN, OLFML2A, OLFML3, OMD, OSR1, OTOGL, PALLD, PALM, PAM, PARD3B, PBX1, PCDH18, PCDH9, PCDHB10, PCDHB7, PCDHGB7, PCNX2, PCYT1B, PDE4DIP, PDGFRB,
PDGFRL, PDLIM7, PDZRN3, PDZRN4, PEAK1, PGM5, PGR, PI16, PIP4P2, PNMA8B, PODN, POGLUT3, POPDC1, PPP1R12B, PPP2R2B, PRDM8, PRICKLE1, PRKACB, PRKG1, PRRG3, PRRX1, PSAP, PSD, PTGER3, PTGIS,
PTPRQ, RAB23, RAB42, RAB9B, RASSF8, RBFOX2, RECK, REEP1, RERG, RGL1, RGS22, RHOBTB1, RIMS2, RNF150, ROBO1, RPRM, RPS6KA5, RSPO3, RUNX1T1, SALL2, SCARA5, SCN9A, SCRG1, SCUBE3, SDC2,
SEMA3C, SETBP1, SFRP2, SGCD, SH3BGR, SHC3, SHISAL1, SIGLEC1, SLC18A2, SLC1A7, SLC2A10, SLC8A1, SLIT2, SLIT3, SLITRK3, SMOC2, SNX29, SOBP, SOD3, SORBS1, SPOCK1, SSC5D, SSPN, ST3GAL3, ST3GAL5,
STK32A, STXBP5, SYDE1, SYDE2, SYNPO2, TAGLN, TBX18, TENM3, TGFB2, TIMP2, TMEM200B, TMEM47, TMEM98, TMOD2, TNRC18, TNS1, TNXB, TPM1, TRIL, TRO, TRPC1, TSPAN18, TTC28, TUB, TUSC3,
TWIST2, TWSG1, VSTM4, WASF3, WIPF1, XPNPEP2, ZCCHC24, ZEB1, ZFPM2, ZNF521
